# Stem cell:Adipose Tissue

Organism: Homo sapiens
Source: Enrichr library CellMarker Augmented 2021
Set type: marker genes of a cell type
Resource: http://biocc.hrbmu.edu.cn/CellMarker/

Genes (10):
- ABCG2 (ATP binding cassette subfamily G member 2 (JR blood group))
- CD34 (CD34 molecule)
- CD44 (CD44 molecule (IN blood group))
- ENG (endoglin)
- ITGB1 (integrin subunit beta 1)
- NT5E (5'-nucleotidase ecto)
- PECAM1 (platelet and endothelial cell adhesion molecule 1)
- PTPRC (protein tyrosine phosphatase receptor type C)
- THY1 (Thy-1 cell surface antigen)
- TP63 (tumor protein p63)
